GO term: hydroxyacylglutathione hydrolase activity
Species: Macaca mulatta
Database: Gene Ontology annotations
Description: Catalysis of the reaction: an S-(2-hydroxyacyl)glutathione + H2O = a 2-hydroxy carboxylate + glutathione + H+.
Identifier: GO:0004416
Parent terms: is a thiolester hydrolase activity
Aspect: molecular function
Evidence codes: IBA biological aspect of ancestor; IEA electronic annotation

Genes annotated directly (3):
- HAGH (hydroxyacylglutathione hydrolase): enables, IBA; IEA
- HAGHL (hydroxyacylglutathione hydrolase like): enables, IEA; IBA
- PNKD (PNKD metallo-beta-lactamase domain containing): enables, IEA
